GO term: cysteamine dioxygenase activity
Species: Homo sapiens
Database: Gene Ontology annotations
Description: Catalysis of the reaction: cysteamine + O2 = H+ + hypotaurine.
Identifier: GO:0047800
Parent terms: is a oxidoreductase activity, acting on single donors with incorporation of molecular oxygen, incorporation of two atoms of oxygen
Aspect: molecular function
Evidence codes: IDA direct assay; IEA electronic annotation; IMP mutant phenotype

Genes annotated directly (1):
- ADO (2-aminoethanethiol dioxygenase): enables, IMP PMID:17581819; IMP PMID:29752763; IDA PMID:31273118; IDA PMID:32601061; 1 more
